Organism: Mus musculus
Source: Gene Ontology annotations
Aspect: molecular function
Evidence codes: ISO sequence orthology

Genes annotated directly (1):
- Txnrd1: enables, ISO

GO term: selenate reductase activity
Catalysis of the reaction: 2 e(-) + 2 H+ + selenate = H2O + selenite.
Identifier: GO:0033797
Parent terms: is a oxidoreductase activity
